Organism: Homo sapiens
Source: Enrichr library Jensen COMPARTMENTS
Set type: proteins located in a subcellular compartment
Resource: http://compartments.jensenlab.org/

Genes (26):
- AFTPH (aftiphilin)
- AP1G2 (adaptor related protein complex 1 subunit gamma 2)
- AP1S1 (adaptor related protein complex 1 subunit sigma 1)
- AP2A1 (adaptor related protein complex 2 subunit alpha 1)
- ATP7A (ATPase copper transporting alpha)
- CLTA (clathrin light chain A)
- CLTB (clathrin light chain B)
- CLTC (clathrin heavy chain)
- CLTCL1 (clathrin heavy chain like 1)
- FURIN (furin, paired basic amino acid cleaving enzyme)
- GOPC (golgi associated PDZ and coiled-coil motif containing)
- IGF2R (insulin like growth factor 2 receptor)
- NCALD (neurocalcin delta)
- NRGN (neurogranin)
- RAB14 (RAB14, member RAS oncogene family)
- RAB27B (RAB27B, member RAS oncogene family)
- RAB8A (RAB8A, member RAS oncogene family)
- RASSF9 (Ras association domain family member 9)
- SLC2A4 (solute carrier family 2 member 4)
- SORT1 (sortilin 1)
- SPG21 (SPG21 abhydrolase domain containing, maspardin)
- STEAP2 (STEAP2 metalloreductase)
- SYNRG (synergin gamma)
- TGOLN2 (trans-golgi network protein 2)
- TMED10 (transmembrane p24 trafficking protein 10)
- TMED9 (transmembrane p24 trafficking protein 9)

Gene set: trans-Golgi network transport vesicle
